# peptidyl-tRNA hydrolase activity

Organism: Arabidopsis thaliana
Source: Gene Ontology annotations
Aspect: molecular function
Evidence codes: IBA biological aspect of ancestor; IEA electronic annotation

Catalysis of the reaction: an N-acyl-L-alpha-aminoacyl-tRNA + H2O = an N-acyl-L-amino acid + a tRNA + H+.

Genes annotated directly (2):
- AT5G10700 (Peptidyl-tRNA hydrolase II (PTH2) family protein): enables, IEA
- AT5G16870 (Peptidyl-tRNA hydrolase II (PTH2) family protein): enables, IEA

Genes annotated directly: enables, IEA; IBA (6):
AT1G18440, AT3G03010, AT4G32900, AT5G16140, AT5G19830, AT5G38290

Identifier: GO:0004045
Synonyms: aminoacyl-tRNA hydrolase reaction
Parent terms: is a carboxylic ester hydrolase activity; is a catalytic activity, acting on a tRNA
